PHENYLBORONIC ACID
Homo sapiens, Probes & Drugs

Targets (20):
- LYPLA1 (lysophospholipase 1): biochemical pActivity 4.83
- AMPC: biochemical pActivity 4.98
- NCE103: biochemical pActivity 4.0
- FAAH (fatty acid amide hydrolase): biochemical pActivity 5.58
- CA15: cellular pActivity 4.17
- CA: biochemical pActivity 9.17
- LYPLA2 (lysophospholipase 2): biochemical pActivity 4.6
- CA14 (carbonic anhydrase 14): biochemical pActivity 4.04
- MTCA1: biochemical pActivity 4.24
- CA6 (carbonic anhydrase 6): biochemical pActivity 9.09
- DAPE: biochemical pActivity 4.25
- CA1 (carbonic anhydrase 1): inhibitor
- SUBC: biochemical pActivity 4.0
- CA5B (carbonic anhydrase 5B): biochemical pActivity 8.35
- COCE: inhibitor; covalent
- CA4 (carbonic anhydrase 4): inhibitor; biochemical pActivity 6.06
- CA2 (carbonic anhydrase 2): inhibitor
- CA5A (carbonic anhydrase 5A): biochemical pActivity 8.35
- ENPP2 (ectonucleotide pyrophosphatase/phosphodiesterase 2): biochemical pActivity 5.0
- CA7 (carbonic anhydrase 7): biochemical pActivity 5.08
